Relations of Homo sapiens PI3 in curated interaction databases, through Pathway Commons

PI3 interacts with CCR1 (BioGRID) [PMID 33961781]; CELA1 (BIND/HPRD) [PMID 1627147, 8794736]; CSTA (BioGRID) [PMID 8999895]; EVPL (HPRD) [PMID 8999895]; KRT1 (BioGRID) [PMID 8999895]; LORICRIN (BioGRID) [PMID 8999895]; PINK1 (BioGRID) [PMID 33961781]; PPP2R2B (BioGRID) [PMID 33961781].